# glycerol-3-phosphate dehydrogenase (NAD+) activity

Organism: Escherichia coli K-12
Source: Gene Ontology annotations
Aspect: molecular function
Evidence codes: EXP inferred from experiment; IEA electronic annotation

Catalysis of the reaction: NAD+ + sn-glycerol 3-phosphate = dihydroxyacetone phosphate + H+ + NADH.

Genes annotated directly (1):
- gpsA (glycerol-3-phosphate dehydrogenase): enables, EXP PMID:28326; IEA

Identifier: GO:0141152
Synonyms: alpha-glycerol phosphate dehydrogenase (NAD) activity; alpha-glycerophosphate dehydrogenase (NAD) activity; glycerol phosphate dehydrogenase (NAD) activity; glycerol-3-phosphate dehydrogenase (NAD) activity; glycerol-3-phosphate dehydrogenase [NAD+] activity; glycerophosphate dehydrogenase (NAD) activity
Parent terms: is a glycerol-3-phosphate dehydrogenase [NAD(P)+] activity
